Organism: Homo sapiens
Source: Enrichr library Rare Diseases AutoRIF ARCHS4 Predictions
Set type: genes associated with a disease
Resource: https://amp.pharm.mssm.edu/geneshot/

Genes (200):
ADGB, AGBL2, AK7, APLP1, APOBEC4, ARFGEF3, ARHGEF9, ARMC3, B3GAT1, BACE1, BAIAP3, BBOF1, BEX1, C11orf16, C1orf87, CABCOCO1, CALM1, CAMK2N1, CAPSL, CC2D2A, CCDC146, CCDC17, CCDC30, CCDC33, CCDC40,
CCDC60, CDHR3, CEP126, CETN2, CFAP100, CFAP126, CFAP206, CFAP221, CFAP263, CFAP276, CFAP43, CFAP44, CFAP45, CFAP46, CFAP52, CFAP57, CFAP65, CFAP70, CFAP73, CFAP90, CFAP91, CHD5, CHGB, CHST9, CIBAR2,
CIMAP3, CLIP3, CLXN, CPE, CRACDL, CREG2, CYP2B7P, CYP4B1, DCDC1, DEPP1, DIPK2B, DNAAF1, DNAH10, DNAH11, DNAH12, DNAH2, DNAH3, DNAH5, DNAH6, DNAH7, DNAH9, DNAI1, DNAL1, DNALI1, DOC2A,
DRC1, DRC3, DRC7, DTHD1, DUOX1, DYNC1I1, ECT2L, EFCAB12, EFHC1, EPAS1, EPB41L1, ERICH3, FAM216B, FAM81B, FANK1, FBXL2, FHAD1, FMO2, FRMPD2, FRRS1L, FYB2, FZD4, GGT5, GPM6B, HYDIN,
IFT140, IFT172, IFT38, INTU, KIAA2012, KIF19, KIF21A, KNDC1, LAMA4, LDLRAD1, LRP11, LRRC10B, LRRC23, LRRC46, LRRC71, MAGI2, MAP3K19, MAPK10, MAPRE3, MARCHF10, MMRN2, MPDZ, MRTFB, MS4A8, NDRG4,
NEK10, NFASC, NOTCH4, NRCAM, NWD1, ODAD1, ODAD2, OSCP1, P4HTM, PACRG, PALM, PLEKHA1, PLEKHG7, PLEKHS1, PNMA8B, PRKCE, PRXL2A, PSD, PTPRB, PTPRN2, PTPRT, RAP1GAP, RFX2, RFX3, RP11-467J12.4,
RSPH1, RSPH10B, RSPH4A, SANBR, SAXO2, SCAMP5, SCD5, SECISBP2L, SERPINI1, SLC22A17, SNTN, SPAG16, SPAG17, SPAG6, SPAG8, SPATA18, SPATA6, SPEF1, SPEF2, STK33, SULT4A1, SYP, SYT11, TCTN1, TEKT1,
TMEM231, TMEM232, TMEM59L, TOGARAM2, TPPP, TPPP3, TSPAN19, TSPAN3, TSPAN7, TTC21A, TTC29, TTLL7, TTLL9, TUSC3, UBXN10, UNC80, VSTM2L, VWA3A, VWA3B, WDR19, ZBBX, ZDHHC11B, ZKSCAN1, ZMYND10, ZSCAN18

Set: Biemond syndrome
